Organism: Homo sapiens
Source: Probes & Drugs

Targets (4):
- PTPN11 (protein tyrosine phosphatase non-receptor type 11): biochemical pActivity 4.54
- PTPRC (protein tyrosine phosphatase receptor type C): biochemical pActivity 5.0
- PTPRF (protein tyrosine phosphatase receptor type F): inhibitor; biochemical pActivity 5.89
- PTPRM (protein tyrosine phosphatase receptor type M): biochemical pActivity 4.8

Compound: ILLUDALIC ACID
